Organism: Homo sapiens
Source: GeneSigDB
Tissue: Lung
Study organism: Human
Platform: affy_HG-U95Av2
Source paper: PMID 16740756, Table11

Genes (21):
- INSR (insulin receptor)
- TAL2 (TAL bHLH transcription factor 2)
- UBE2I (ubiquitin conjugating enzyme E2 I)
- TNFSF9 (TNF superfamily member 9)
- FCN2 (ficolin 2)
- CHD4 (chromodomain helicase DNA binding protein 4)
- ATP5F1A (ATP synthase F1 subunit alpha)
- ARHGDIG (Rho GDP dissociation inhibitor gamma)
- EGF (epidermal growth factor)
- GNB1 (G protein subunit beta 1)
- CREB3 (cAMP responsive element binding protein 3)
- FUT7 (fucosyltransferase 7)
- OGT (O-linked N-acetylglucosamine (GlcNAc) transferase)
- GUCA2B (guanylate cyclase activator 2B)
- MSX2 (msh homeobox 2)
- RER1 (retention in endoplasmic reticulum sorting receptor 1)
- MT3 (metallothionein 3)
- E2F4 (E2F transcription factor 4)
- ATRX (ATRX chromatin remodeler)
- ILF3 (interleukin enhancer binding factor 3)
- GHRHR (growth hormone releasing hormone receptor)

Signature: Lung_Guo06_38genes
Table 1. Information for the 37 survival genes grouped into two clusters
